Short rib-polydactyly syndrome type 5 ORPHA:498497
Homo sapiens, Enrichr library Orphanet Augmented 2021

Set type: genes associated with a disease
Resource: http://www.orphadata.org/

Genes (101):
- SKIC3 (SKI3 subunit of superkiller complex)
- MATR3 (matrin 3)
- ACACA (acetyl-CoA carboxylase alpha)
- PRKCI (protein kinase C iota)
- RAB40A (RAB40A, member RAS oncogene family)
- DHX40 (DEAH-box helicase 40)
- MSH2 (mutS homolog 2)
- ALMS1 (ALMS1 centrosome and basal body associated protein)
- MTX3 (metaxin 3)
- GTF3C4 (general transcription factor IIIC subunit 4)
- DZIP3 (DAZ interacting zinc finger protein 3)
- IFT70A (intraflagellar transport 70A)
- TMEM67 (transmembrane protein 67)
- CANX (calnexin)
- ZNF112 (zinc finger protein 112)
- FAN1 (FANCD2 and FANCI associated nuclease 1)
- CAPRIN1 (cell cycle associated protein 1)
- ZNF507 (zinc finger protein 507)
- SMARCAD1 (SNF2 related chromatin remodeling ATPase with DExD box 1)
- CIBAR1 (CBY1 interacting BAR domain containing 1)
- KIAA0753 (KIAA0753)
- XPO1 (exportin 1)
- BBS10 (Bardet-Biedl syndrome 10)
- PFN2 (profilin 2)
- FXR1 (FMR1 autosomal homolog 1)
- SMARCA1 (SNF2 related chromatin remodeling ATPase 1)
- ZMYM4 (zinc finger MYM-type containing 4)
- ETAA1 (ETAA1 activator of ATR kinase)
- ZFYVE9 (zinc finger FYVE-type containing 9)
- HEATR1 (HEAT repeat containing 1)
- DPY19L4 (dpy-19 like 4)
- NUP133 (nucleoporin 133)
- ARL6 (ARF like GTPase 6)
- ZFR (zinc finger RNA binding protein)
- LCA5 (lebercilin LCA5)
- IPO5 (importin 5)
- POGLUT2 (protein O-glucosyltransferase 2)
- LRP6 (LDL receptor related protein 6)
- BBS7 (Bardet-Biedl syndrome 7)
- QSER1 (glutamine and serine rich 1)
- LARS1 (leucyl-tRNA synthetase 1)
- PTPDC1 (protein tyrosine phosphatase domain containing 1)
- CKAP5 (cytoskeleton associated protein 5)
- PRKDC (protein kinase, DNA-activated, catalytic subunit)
- ALS2 (alsin Rho guanine nucleotide exchange factor ALS2)
- IFT172 (intraflagellar transport 172)
- TMEM237 (transmembrane protein 237)
- DHX9 (DExH-box helicase 9)
- DCUN1D4 (defective in cullin neddylation 1 domain containing 4)
- IFT80 (intraflagellar transport 80)
- IARS1 (isoleucyl-tRNA synthetase 1)
- PIK3C2A (phosphatidylinositol-4-phosphate 3-kinase catalytic subunit type 2 alpha)
- DHX57 (DExH-box helicase 57)
- ELP1 (elongator acetyltransferase complex subunit 1)
- XPOT (exportin for tRNA)
- TRUB1 (TruB pseudouridine synthase family member 1)
- IFT56 (intraflagellar transport 56)
- LANCL1 (LanC like glutathione S-transferase 1)
- EFCAB7 (EF-hand calcium binding domain 7)
- ZZZ3 (zinc finger ZZ-type containing 3)
- RPGRIP1L (RPGRIP1 like)
- U2SURP (U2 snRNP associated SURP domain containing)
- SLC30A9 (solute carrier family 30 member 9)
- DYNC2H1 (dynein cytoplasmic 2 heavy chain 1)
- EXD2 (exonuclease 3'-5' domain containing 2)
- RPRD1A (regulation of nuclear pre-mRNA domain containing 1A)
- IFT81 (intraflagellar transport 81)
- NUDT12 (nudix hydrolase 12)
- FKTN (fukutin)
- MYH10 (myosin heavy chain 10)
- MTREX (Mtr4 exosome RNA helicase)
- TRPC1 (transient receptor potential cation channel subfamily C member 1)
- PTPN11 (protein tyrosine phosphatase non-receptor type 11)
- TMTC3 (transmembrane O-mannosyltransferase targeting cadherins 3)
- ZNF286A (zinc finger protein 286A)
- ZNF214 (zinc finger protein 214)
- TPR (translocated promoter region, nuclear basket protein)
- ZNF146 (zinc finger protein 146)
- SLC39A10 (solute carrier family 39 member 10)
- SPIN3 (spindlin family member 3)
- NUCKS1 (nuclear casein kinase and cyclin dependent kinase substrate 1)
- WDR19 (WD repeat domain 19)
- NUP205 (nucleoporin 205)
- IPO9 (importin 9)
- CAND1 (cullin associated and neddylation dissociated 1)
- CEP290 (centrosomal protein 290)
- MIB1 (MIB E3 ubiquitin protein ligase 1)
- PREPL (prolyl endopeptidase like)
- WDR75 (WD repeat domain 75)
- HECTD2 (HECT domain E3 ubiquitin protein ligase 2)
- RANBP2 (RAN binding protein 2)
- EXTL2 (exostosin like glycosyltransferase 2)
- IPO7 (importin 7)
- SACS (sacsin molecular chaperone)
- ICE1 (interactor of little elongation complex ELL subunit 1)
- HLTF (helicase like transcription factor)
- WDR35 (WD repeat domain 35)
- TP53BP1 (tumor protein p53 binding protein 1)
- LRPPRC (leucine rich pentatricopeptide repeat containing)
- TNPO1 (transportin 1)
- UTP20 (UTP20 small subunit processome component)
